Gene set: ventricular epicardium
Species: Danio rerio
Database: FishEnrichr library Anatomy GeneRIF Predicted zscore
Set type: genes predicted for the term from their co-expression with genes already linked to it

Genes (41):
- rock2a (rho-associated, coiled-coil containing protein kinase 2a)
- kank2 (KN motif and ankyrin repeat domains 2)
- nppb (natriuretic peptide B)
- mef2ca (myocyte enhancer factor 2ca)
- plxnb2a.1 (plexin b2a, tandem duplicate 1)
- actc2 (actin, alpha, cardiac muscle 2)
- fgf3 (fibroblast growth factor 3)
- aurkb (aurora kinase B)
- trpv4 (transient receptor potential cation channel, subfamily V, member 4)
- myh10 (myosin, heavy chain 10, non-muscle)
- cdh2 (cadherin 2, type 1, N-cadherin (neuronal))
- anln (anillin, actin binding protein)
- mid1ip1l (MID1 interacting protein 1, like)
- irf6 (interferon regulatory factor 6)
- dnmt1 (DNA methyltransferase 1)
- itga5 (integrin subunit alpha 5)
- sox10 (SRY-box transcription factor 10)
- epcam (epithelial cell adhesion molecule)
- rnf207b (ring finger protein 207b)
- nppa (natriuretic peptide A)
- brca2 (BRCA2 DNA repair associated)
- dtnba (dystrobrevin, beta a)
- smtnl2 (smoothelin like 2)
- erbb3a (erb-b2 receptor tyrosine kinase 3a)
- mustn1b (musculoskeletal, embryonic nuclear protein 1b)
- zeb1b (zinc finger E-box binding homeobox 1b)
- tbx5a (T-box transcription factor 5a)
- gpib (glucose-6-phosphate isomerase b)
- tgfb2 (transforming growth factor, beta 2)
- gata4 (GATA binding protein 4)
- aqp8a.1 (aquaporin 8a, tandem duplicate 1)
- cyp11a1.1 (cytochrome P450 family 11 subfamily A member 1, tandem duplicate 1)
- kcnh6a (potassium voltage-gated channel subfamily H member 6a)
- nkx2-5 (NK2 homeobox 5)
- hspb7 (heat shock protein family B (small) member 7)
- kif11 (kinesin family member 11)
- zeb2a (zinc finger E-box binding homeobox 2a)
- buc (bucky ball)
- lnx2b (ligand of numb-protein X 2b)
- myh7 (myosin heavy chain 7)
- sox9a (SRY-box transcription factor 9a)
